# bile acid biosynthesis, neutral pathway

Organism: Mus musculus
Source: MouseCyc, ConsensusPathDB

Genes (6):
- Baat (bile acid-Coenzyme A: amino acid N-acyltransferase)
- Cyp27a1 (cytochrome P450, family 27, subfamily a, polypeptide 1)
- Cyp2r1 (cytochrome P450, family 2, subfamily r, polypeptide 1)
- Cyp7a1 (cytochrome P450, family 7, subfamily a, polypeptide 1)
- Cyp8b1 (cytochrome P450, family 8, subfamily b, polypeptide 1)
- Scp2 (sterol carrier protein 2, liver)
